positive regulation of T cell differentiation in thymus
Mus musculus, Gene Ontology annotations

Any process that activates or increases the frequency, rate or extent of T cell differentiation in the thymus.

Identifier: GO:0033089
Synonyms: positive regulation of thymic T cell differentiation; positive regulation of thymocyte cell differentiation; positive regulation of thymocyte differentiation
Parent terms: is a regulation of T cell differentiation in thymus; is a positive regulation of T cell differentiation
Regulates: positively regulates T cell differentiation in thymus
Aspect: biological process
Evidence codes: IDA direct assay; IEA electronic annotation; IMP mutant phenotype; TAS traceable author statement

Genes annotated directly (12):
- Ada (adenosine deaminase): acts upstream of or within, IMP (positively regulates T cell differentiation in thymus) PMID:11067867; IMP (positively regulates T cell differentiation in thymus) PMID:11435465; IMP (positively regulates T cell differentiation in thymus) PMID:12163459; IMP (positively regulates T cell differentiation in thymus) PMID:16670300
- Adam8 (a disintegrin and metallopeptidase domain 8): involved in, IDA PMID:20856819
- Egr3 (early growth response 3): acts upstream of or within, IMP PMID:21737317
- Ihh (Indian hedgehog): involved in, IMP PMID:19109233; IEA
- Il2rg (interleukin 2 receptor, gamma chain): acts upstream of or within, IMP (occurs in thymus; positively regulates T cell differentiation in thymus) PMID:9252128; IMP (occurs in thymus; positively regulates T cell differentiation in thymus) PMID:9916699
- Il7r (interleukin 7 receptor): acts upstream of or within, IMP (occurs in thymus; positively regulates T cell differentiation in thymus) PMID:9215626
- Rasgrp1 (RAS guanyl releasing protein 1): involved in, IMP PMID:11017103
- Shh (sonic hedgehog signaling molecule): involved in, IMP PMID:19109233; IEA
- Skint1 (selection and upkeep of intraepithelial T cells 1): acts upstream of or within, IMP PMID:21737317
- Tespa1 (thymocyte expressed, positive selection associated 1): involved in, IMP PMID:22561606
- Vnn1 (vanin 1): involved in, IDA PMID:8934567
- Zfp609 (zinc finger protein 609): involved in, TAS PMID:23076336
